Organism: Homo sapiens
Source: Harmonizome dataset HuGE Navigator Gene-Phenotype Associations
Set type: phenotype
Association: gene-phenotype associations by automated GWAS curation
Measurement: genetic association by text-mining

Genes (152):
COMT, MC3R, MC4R, SH2B1, APOA5, IL6, ADIPOQ, WFS1, CLOCK, CYP2C19, SLC30A8, GIPR, LEPR, ARAP1, AGT, AVPR2, SERPINE1, TCF7L2, CYP19A1, MTHFR, BCL2A1, PLIN1, PROX1, FTO, SLC6A4,
UCP1, JAZF1, ABCG8, CNR2, ADRB3, CYP3A5, MLXIPL, ZBED3, BCL11A, GCKR, OPRM1, AR, GNAS, ABCB11, CDKAL1, ABCC8, DRD4, CNR1, DRD2, ADRA2A, PYY, GCK, SLC6A2, PCSK1, ARHGAP35,
CRP, IL1RN, NOS3, INSIG2, PKHD1, TSGA13, HNF1B, CCK, LEP, BDKRB2, PNPLA3, ADAMTS9, IGF1R, SIRT1, TNF, ALOX5AP, NPY, SCAP, TUB, IRS1, HTR2A, NMBR, SEC16B, LPL, IL1B,
HHEX, ST8SIA2, HTR2C, PPARGC1A, ATXN3, IL18, CNTF, LPA, ADRB2, ENPP1, CETP, LPIN1, MSRA, PNMT, MTNR1B, LIPC, PLEKHF2, CYP2B6, ABCG5, HMGA2, ADCY5, TFAP2B, FAIM2, UCP2, KCNJ11,
UCP3, LYPLAL1, SLC6A3, FABP2, NAMPT, HNF1A, PER2, TMEM18, CDKN2A, CHCHD2P9, SELP, PLA2G2D, SLC67A1-AS, IGF2BP2, PPARG, CDC123, ANKK1, NEGR1, TSPAN8, IL10, VPS33B, CDKN2B, BDNF, GHSR, NMB,
HTR1A, GNPDA2, FAAH, NR3C1, GNB3, GRIN1, TNFRSF11A, THADA, POMC, SLCO3A1, CES1, PLAUR, GHRL, RETN, APOE, ESR1, NOTCH2, PCK2, PPARD, APOC3, ACE, SLC2A2, ETV5, KCTD15, FABP1,
DGKB, MTCH2

Gene set: Weight Loss
Reduction inexisting body weight. (Human Phenotype Ontology, HP_0001824)
